Organism: Homo sapiens
Source: Harmonizome dataset Pathway Commons Protein-Protein Interactions
Set type: interacting protein
Association: protein-protein associations from low-throughput or high-throughput protein-protein interaction data
Measurement: association by data aggregation

Genes (310):
VCP, APOF, MAPK6, SERTAD3, LRP2, KRT6B, AP1M1, FGB, HRG, KRT6A, KRT16, APOD, HP, CACNA1I, IGLL1, MIS12, CACNA2D2, JARID2, DERL1, GFAP, SLA2, AP4E1, SETDB2, PDE1A, BBC3,
DCC, SERPING1, CDC45, ATP4A, PROS1, KRT13, PIGR, SPATA31A7, TBC1D19, LUM, APOA5, ZNF292, ROBO3, SORBS3, RRP1B, C3, CHMP4C, AOAH, PNMA1, DUOX1, PF4V1, SLC25A13, NUF2, CKAP2, ERVK-10,
PRSS3P2, RUNX1, VKORC1, LTBP4, SCAF1, CEP44, ATP5F1B, ICAM4, SPTLC2, IGFALS, KIRREL1, TRAPPC11, APOC1, PRSS1, PLTP, ORM2, TLN2, NCOA3, ABCG1, PDPK1, CD5L, UBE2L3, PCMT1, MYL4, SACK1C,
HSPG2, HBB, CST3, NPHS1, TNS3, OPTN, SPEF2, GABBR1, SMPDL3A, C1QC, SPC25, MTTP, CDH12, TSC22D1, F7, APOE, AMBP, APOL1, RTKN2, FN1, TNFRSF10C, BMP1, ABCA6, VTN, PON3,
CNMD, UCHL5, APOC2, PEG3, SLC9A8, CNOT1, CLEC4G, C1S, LBP, HPX, C4BPA, CFD, CFB, IGHG2, SAA2, PLG, SPP1, CFH, DGKG, DICER1, CD40LG, KCNMA1, PON1, KIAA0232, LRP8,
AGA, PLAG1, BUB1B, PCDH1, SERPINA1, PAPPA, APOA4, QTRT2, VWF, SLC6A9, TTN, QDPR, A2M, CLCA2, CETP, AHSG, MACF1, PARD3, GJC2, PDZRN4, BUB1, NAXE, IGHG1, DNTT, SHBG,
KRT7, C9, SAA4, APOM, TIAM1, SERPIND1, ASPM, NSL1, BAZ1B, TTR, F2, P4HB, KRT9, IGLC1, FGG, TGM4, KRT1, ITGA2, DNA2, APOC3, ELN, ALB, SAR1B, HNF4A, OR8D2,
SAFB2, CLU, IGLL5, PMF1, FBLN1, GCC2, SLC48A1, NLRC4, JAK3, TF, OR5H6, CAMTA1, NDC80, PLA2G4F, MTREX, NLRP1, HBA2, LRP12, GC, IGLC2, RANBP2, THRAP3, MAP7D1, OR2T6, MYLK3,
PCED1B, C1R, ACP3, EPYC, PHC3, LCAT, ITIH1, CTR9, SPAST, CHKB, IGHA1, CABLES1, GDF10, KIAA0753, GCN1, ITIH4, OBSL1, RLF, PDE4B, LRP10, LAT, DCD, APP, SGO2, KRT10,
C1QA, LPL, KRT14, NUP214, PPBP, GARIN5B, MOCOS, FGA, FGFR1, ETF1, FASN, PTPN5, HPR, ABCA1, ABCA13, TRIM33, DMD, SACS, KLC1, SETX, GRAP2, TOMM20, RYR2, AKT2, IGDCC4,
C6, RANBP3, DGAT1, APCS, PALB2, ARMC2, ITGB5, UPF1, KNL1, SH3BP5, KRT5, SLC1A5, LDB3, TXNDC2, A1BG, GTPBP3, CRB1, GPLD1, CROT, KLK3, C4A, CDCP1, SCARB1, KNG1, ATM,
RFX7, ADRA1B, IGHM, COL6A6, C4BPB, LDLR, ZNF232, SDC1, DDB1, SPC24, APOA2, CFHR1, ITIH2, IGKC, POLR1H, MIA2, PRSS3, GSN, RESF1, AMPD3, FAM169A, TTPAL, OR3A2, SCN5A, EXOC6,
KRT72, DSN1, CP, ZWINT, RYR1, APOB, LRP1, ST13, PNMA2, UNC79

Gene list: APOA1
apolipoprotein A-I. This gene encodes apolipoprotein A-I, which is the major protein component of high density lipoprotein (HDL) in plasma. The protein promotes cholesterol efflux from tissues to the liver for excretion, and it is a cofactor for lecithin cholesterolacyltransferase (LCAT) which is responsible for the formation of most plasma cholesteryl esters. This gene is closely linked with two other apolipoprotein genes on chromosome 11. Defects in this gene are associated with HDL deficiencies, including Tangier disease, and with systemic non-neuropathic amyloidosis. [provided by RefSeq, Jul 2008] (NCBI Entrez Gene Database, 335)
Link: http://www.ncbi.nlm.nih.gov/gene/335
